HP_RING_SCOTOMA
Homo sapiens, MSigDB 2026.2.Hs, Human Phenotype Ontology

Ring scotoma. An annular field defect centered on fixation. [PMID:30581310]

Exact source: HP:0030529

Members (10):
IDH3G, HGSNAT, RLBP1, TRNT1, UBAP1L, CLN3, RPGR, ARSG, RP2, FLVCR1
